PSMD2
Homo sapiens, miEAA, NPInter mature

microRNAs (20):
hsa-miR-1184, hsa-miR-1225-3p, hsa-miR-148a-3p, hsa-miR-148b-3p, hsa-miR-186-3p, hsa-miR-20a-3p, hsa-miR-214-3p, hsa-miR-223-3p, hsa-miR-323a-3p, hsa-miR-324-3p, hsa-miR-331-3p, hsa-miR-361-3p, hsa-miR-370-3p, hsa-miR-485-3p, hsa-miR-499a-3p, hsa-miR-615-3p, hsa-miR-639, hsa-miR-6884-5p, hsa-miR-761, hsa-miR-93-3p
